Organism: Sus scrofa
Source: Gene Ontology annotations
Aspect: biological process
Evidence codes: IEA electronic annotation

Genes annotated directly (1):
- OTOP1 (otopetrin 1): involved in, IEA

Further genes annotated to more specific terms (6):
LRIG1 LRIG3 OC90 OTOL1 SLC44A4 TTC39C

GO term: otolith development
The process whose specific outcome is the progression of the otolith over time, from its formation to the mature structure.
Identifier: GO:0048840
Parent terms: is a animal gross anatomical part developmental process; part of inner ear development
Child terms with annotated genes: otolith morphogenesis (5); otolith mineralization (3)
